Organism: Homo sapiens
Source: DISEASES (Jensen lab), knowledge channel; confidence from 1 to 5

Genes annotated directly: confidence 5, MedlinePlus (15):
- HCCS (holocytochrome c synthase)
- ATRX (ATRX chromatin remodeler)
- EFNB1 (ephrin B1)
- WDR45 (WD repeat domain 45)
- FMR1 (fragile X messenger ribonucleoprotein 1)
- PORCN (porcupine O-acyltransferase)
- SLC35A2 (solute carrier family 35 member A2)
- EBP (EBP cholestenol delta-isomerase)
- CDKL5 (cyclin dependent kinase like 5)
- NSDHL (NAD(P) dependent 3-beta-hydroxysteroid dehydrogenase NSDHL)
- FLNA (filamin A)
- SLC9A6 (solute carrier family 9 member A6)
- BCOR (BCL6 corepressor)
- LAMP2 (lysosome associated membrane protein 2)
- RPS6KA3 (ribosomal protein S6 kinase A3)

Further genes annotated to more specific terms (1):
AFF2

Term: X-linked dominant disease
A X-linked monogenic disease that has material basis in dominant inheritance.
Identifier: DOID:0080009
Parent terms: is a X-linked monogenic disease
Child terms with annotated genes: Danon disease (1); Christianson syndrome (1); congenital disorder of glycosylation type IIm (1); X-linked chondrodysplasia punctata 2 (1); developmental and epileptic encephalopathy 2 (1); alpha thalassemia-X-linked intellectual disability syndrome (1); neurodegeneration with brain iron accumulation 5 (1); otopalatodigital syndrome type 1 (1); otopalatodigital syndrome type 2 (1); linear skin defects with multiple congenital anomalies 1 (1); syndromic microphthalmia 2 (1); CHILD syndrome (1); fragile X syndrome (2); craniofrontonasal syndrome (1); focal dermal hypoplasia (1); Coffin-Lowry syndrome (1)
